Set: ammonium ion binding
Species: Homo sapiens
Database: Harmonizome dataset GO Molecular Function Annotations 2015
Description: Interacting selectively and non-covalently with ammonium ions (NH4+). (Gene Ontology, GO_0070405)
Link: http://amigo.geneontology.org/amigo/term/GO:0070405
Set type: molecular function

Genes (52):
DRD3, SLC5A7, CHRNB1, SLC6A4, ADRB1, APOC1, HTR1F, ACHE, GPR143, CHRND, HTR2C, BCHE, NF1, GPR119, SLC6A3, CHRNB2, APOA1, CHRNA1, CHKA, ESYT2, CHRNA4, PCTP, SERPINA5, HRH3, HTR2B,
TH, JCHAIN, SAT1, CHRNA3, DRD1, CHRNA2, HTR3A, DRD4, CHRNB3, GPR12, HTR2A, SESTD1, HRH2, HTR1E, CHMP2A, HRH1, HTR1D, DRD2, CHRM3, APOA2, HRH4, CETP, DRD5, CRP, HTR1B,
ACP3, APOA5
